# DDB2 (damage specific DNA binding protein 2)

Organism: Homo sapiens
Source: TFLink, small- and large-scale evidence

Targets (3):
- SOD2 (superoxide dismutase 2)
- BCL2 (BCL2 apoptosis regulator)
- XPA (XPA, DNA damage recognition and repair factor)
